# JVM-3

Organism: Homo sapiens
Source: Harmonizome dataset COSMIC Cell Line Gene CNV Profiles
Set type: cell line
Association: gene-cell line associations by copy number variation of gene across cell lines
Measurement: copy number variation by microarray

disease: leukemia, chronic, B cell (Cell Line Ontology, CLO_0007048)

Low copy number (1):
ADAM6
